Organism: Homo sapiens
Source: miEAA, GO Annotations indirect mature

microRNAs (125):
- hsa-miR-1-3p
- hsa-miR-106a-3p
- hsa-miR-1207-5p
- hsa-miR-122-5p
- hsa-miR-1225-3p
- hsa-miR-1233-3p
- hsa-miR-124-3p
- hsa-miR-1247-3p
- hsa-miR-125a-3p
- hsa-miR-125a-5p
- hsa-miR-1271-3p
- hsa-miR-128-3p
- hsa-miR-1301-3p
- hsa-miR-1304-5p
- hsa-miR-148a-3p
- hsa-miR-148b-3p
- hsa-miR-152-3p
- hsa-miR-155-5p
- hsa-miR-1587
- hsa-miR-15a-5p
- hsa-miR-15b-5p
- hsa-miR-16-5p
- hsa-miR-1825
- hsa-miR-1827
- hsa-miR-185-5p
- hsa-miR-18a-5p
- hsa-miR-1909-3p
- hsa-miR-1910-3p
- hsa-miR-195-5p
- hsa-miR-19a-3p
- hsa-miR-19b-3p
- hsa-miR-2467-3p
- hsa-miR-25-3p
- hsa-miR-296-5p
- hsa-miR-298
- hsa-miR-3064-5p
- hsa-miR-30a-5p
- hsa-miR-30b-5p
- hsa-miR-30c-5p
- hsa-miR-30d-5p
- hsa-miR-30e-5p
- hsa-miR-3125
- hsa-miR-3147
- hsa-miR-3173-3p
- hsa-miR-3189-3p
- hsa-miR-32-5p
- hsa-miR-339-5p
- hsa-miR-361-3p
- hsa-miR-3612
- hsa-miR-3620-5p
- hsa-miR-363-3p
- hsa-miR-3665
- hsa-miR-367-3p
- hsa-miR-377-5p
- hsa-miR-382-5p
- hsa-miR-3914
- hsa-miR-3916
- hsa-miR-3978
- hsa-miR-4257
- hsa-miR-4259
- hsa-miR-4306
- hsa-miR-4312
- hsa-miR-4421
- hsa-miR-4476
- hsa-miR-4490
- hsa-miR-4511
- hsa-miR-4533
- hsa-miR-4537
- hsa-miR-4635
- hsa-miR-4641
- hsa-miR-4649-3p
- hsa-miR-4668-5p
- hsa-miR-4674
- hsa-miR-4684-3p
- hsa-miR-4684-5p
- hsa-miR-4687-3p
- hsa-miR-4712-3p
- hsa-miR-4722-5p
- hsa-miR-4726-3p
- hsa-miR-4763-3p
- hsa-miR-4768-3p
- hsa-miR-484
- hsa-miR-495-3p
- hsa-miR-495-5p
- hsa-miR-500a-3p
- hsa-miR-5186
- hsa-miR-548c-3p
- hsa-miR-550a-3-5p
- hsa-miR-550a-5p
- hsa-miR-550b-2-5p
- hsa-miR-5688
- hsa-miR-5699-3p
- hsa-miR-582-3p
- hsa-miR-583
- hsa-miR-593-3p
- hsa-miR-598-3p
- hsa-miR-6086
- hsa-miR-635
- hsa-miR-650
- hsa-miR-6504-5p
- hsa-miR-6511a-5p
- hsa-miR-657
- hsa-miR-6722-3p
- hsa-miR-6724-5p
- hsa-miR-6765-5p
- hsa-miR-6773-5p
- hsa-miR-6774-5p
- hsa-miR-6808-5p
- hsa-miR-6818-3p
- hsa-miR-6859-5p
- hsa-miR-6876-5p
- hsa-miR-6889-3p
- hsa-miR-6891-5p
- hsa-miR-6893-5p
- hsa-miR-6895-3p
- hsa-miR-7-1-3p
- hsa-miR-7-2-3p
- hsa-miR-7160-5p
- hsa-miR-766-5p
- hsa-miR-767-5p
- hsa-miR-7974
- hsa-miR-7977
- hsa-miR-92a-3p
- hsa-miR-92b-3p
- hsa-miR-940

microRNA set: beta-N-acetylglucosaminylglycopeptide beta-1,4-galactosyltransferase activity (GO:0003831)
